Gene set: alpha-1-Antitrypsin Deficiency, Autosomal Recessive
Species: Homo sapiens
Database: Enrichr library DisGeNET
Set type: genes associated with a disease
Resource: https://www.disgenet.org

Genes (28):
CRP, SERPINA1, SERPINA13P, PRTN3, ATP7B, MPG, COPD, ACE, SELENOS, A2M, PIM1, MSC, BPI, ELN, MAN1B1, SERPINA3, SERPINA5, ATD, CHRNA3, ELANE, NFE2L2, TNF, PLF, HFE, SFXN1,
HAMP, IREB2, CAT
